crystal cell differentiation (GO:0042688)
Drosophila melanogaster, FlyEnrichr library GO Biological Process GeneRIF Predicted zscore

Set type: genes predicted for the term from their co-expression with genes already linked to it

Genes (10):
- BubR1 (Bub1-related kinase)
- Klp61F (Kinesin-like protein at 61F)
- hyx (hyrax)
- Akap200 (A kinase anchor protein 200)
- ball (ballchen)
- Iswi (Imitation SWI)
- IntS14 (Integrator 14)
- pav (pavarotti)
- Vang (Van Gogh)
- emb (embargoed)
